Set: rapgef1
Organism: Homo sapiens
Source: Harmonizome dataset GeneRIF Biological Term Annotations
Set type: biological term
Association: gene-biological term associations from literature-supported statements describing functions of genes
Measurement: association by literature curation
Rap guanine nucleotide exchange factor (GEF) 1. This gene encodes a human guanine nucleotide exchange factor. It transduces signals from CRK by binding the SH3 domain of CRK, and activating several members of the Ras family of GTPases. This signaling cascade that may be involved in apoptosis, integrin-mediated signal transduction, and cell transformation. Several alternatively spliced transcript variants of this gene have been described, but the full-length nature of some variants has not been determined. [provided by RefSeq, Jul 2008] (NCBI Entrez Gene Database, 2889)

Genes (3):
NRF1, RAPGEF1, TP53
